# NKX2-5 (NK2 homeobox 5) (part 2 of 2)

Organism: Homo sapiens
Source: UniBind robust binding sites
Method: ChIP-seq peaks with a well-placed motif match, within 1000 bases of a transcription start site; from most of the collection's experiments

Genes with a site, most supported first, continued:
ENSG00000246250, ACCS, PRDM11, LINC02716, AC116021.1, C1QTNF4, CTNND1, STX3, AP000640.1, TMEM109, TMEM109-DT, MYRF, TMEM258, FEN1, MIR611, FTH1, ENSG00000279491, SNORA57, CSKMT, ENSG00000255432, C11orf98, TTC9C, HNRNPUL2, HNRNPUL2-BSCL2, LGALS12,
PYGM, PPP2R5B, SYVN1, NEAT1, ENSG00000278144, ENSG00000290057, FAUP4, ENSG00000289259, SCYL1, RNASEH2C, SNX32, MUS81, CFL1, RAB1B, ENSG00000254762, AP001107.3, ACTN3, RBM4, NDUFS8, GLTC1, PPP6R3, RNF121, XNDC1N, XNDC1N-ZNF705EP-ALG1L9P, INPPL1,
ARAP1, STARD10, ATG16L2, ENSG00000285693, RELT, UCP3, C2CD3, PPME1, EMSY, NDUFC2, NDUFC2-KCTD14, USP35, KCTD21, MIR5579, PRCP, PCF11, ANKRD42, ANKRD42-DT, CCDC90B, ENSG00000255234, DLG2, PICALM, FZD4-DT, SLC36A4, SMCO4,
CNTN5, PGR, ENSG00000282728, DCUN1D5, CFAP68, FDXACB1, ENSG00000258529, HSPB2, HSPB2-C11orf52, PIH1D2, NKAPD1, MPZL3, ATP5MG, AP001267.1, ENSG00000285827, SLC37A4, SC5D, MIR100HG, BSX, CHEK1, ENSG00000288907, DDX25, PUS3, APLP2, LINC02730,
KDM5A, CCDC77, WNK1, WNT5B, TULP3, TEAD4, MLF2, CDCA3, USP5, GDF3, ENSG00000249790, LOC105369728, ENSG00000291107, CREBL2, GPR19, GPRC5A, WBP11, C12orf60, RECQL, GOLT1B, CMAS, BCAT1, ENSG00000255921, RASSF8, RASSF8-AS1,
STK38L, CCDC91, AC022364.1, CAPRIN2, RESF1, ENSG00000255760, YARS2, AC087588.3, ALG10, PRICKLE1, ENSG00000273015, ENSG00000289229, ENSG00000289046, PFKM, ASB8, DRC2, RPL32P27, TUBA1C, ENSG00000258101, COX14, AC074032.1, ACVR1B, TNS2, TNS2-AS1, NFE2,
ENSG00000289854, PPP1R1A, RAB5B, IKZF4, RPL41, ESYT1, MBD6, DDIT3, TSPAN31, CTDSP2, RNU6-279P, USP15, MIR6125, RASSF3, RASSF3-AS1, TMTC2, ALX1, LOC100420011, DUSP6, NUDT4, ENSG00000257252, CRADD, CEP83, CEP83-DT, TMCC3,
LTA4H, ELK3, ENSG00000257157, LINC02453, NT5DC3, ENSG00000257327, TDG, ENSG00000288744, POLR3B, MIR4496, USP30, ENSG00000256262, UNG, GIT2, VPS29, RAD9B, ENSG00000278993, VHRT, TBX5, TBX3, TBX3-AS1, RNU4-2, RNU4-1, COQ5, ENSG00000289401,
MLEC, ANAPC5, VPS33A, ENSG00000256861, CDK2AP1, ADGRD1, LINC01072, LINC00327, NUP58, AL590787.1, PAN3, N4BP2L2, UFM1, LINC00571, FREM2, ENSG00000230731, TSC22D1, ENSG00000225727, RUBCNL, LINC00458, KLF12, TBC1D4, ENSG00000224933, AC000403.1, CLN5,
ENSG00000283208, MOB1AP1, MIR92A1, MIR19B1, ENSG00000289878, ENSG00000260992, GPR183, COL4A2, MIR8073, ANG, RNASE4, ENSG00000259171, ZNF219, CHD8, HAUS4, MIR4707, PSMB5, ACIN1, C14orf119, HOMEZ, NGDN, FITM1, CHMP4A, ENSG00000254692, CIDEB,
LTB4R2, NFATC4, SDR39U1, ENSG00000258744, SCFD1, SPTSSA, EAPP, ENSG00000279423, CFL2, PPP2R3C, PRORP, ENSG00000258790, MBIP, AL132857.1, AL359233.1, MIA2, MIA2-AS1, ENSG00000258636, ENSG00000289436, RPS29, RN7SL1, FRMD6, ENSG00000258537, PSMC6, DLGAP5,
ARMH4, PSMA3, PCNX4, PCNX4-DT, HIF1A, FUT8, ENSG00000276116, LOC107984709, SLC39A9, ERH, RBM25, ENSG00000258813, COQ6, FAM161B, ABCD4, FLVCR2, FLVCR2-AS1, ENSG00000288762, ALKBH1, SLIRP, RNU6-835P, FOXN3, FOXN3-AS1, LGMN, ASB2,
IFI27L2, ENSG00000287111, CCNK, SETD3, AL132711.1, ZNF839, AL583722.2, CDCA4, NSMCE3, CHRNA7, NOP10, NUTM1, ZNF770, CDIN1, MEIS2, IVD, KNL1, DNAJC17, ZFYVE19, OIP5, NUSAP1, NDUFAF1, MAPKBP1, EHD4-AS1, VPS39,
ENSG00000261002, UBR1, TP53BP1, MAP1A, PDIA3, CATSPER2P1, MFAP1, FRMD5, CTDSPL2, ENSG00000259595, BLOC1S6, ENSG00000260170, AC090527.3, CEP152, ENSG00000259700, USP8, TRPM7, LOC128092252, ONECUT1, LINC03065, CGNL1, MINDY2, MINDY2-DT, MYO1E, GTF2A2,
ICE2, RORA-AS1, VPS13C, ENSG00000259251, TPM1, ENSG00000259498, SLC51B, RNU5B-1, SLC24A1, INTS14, ZWILCH, RPL4, C15orf61, IQCH-AS1, FEM1B, ENSG00000260657, SEMA7A, ULK3, FAM219B, SCAPER, MORF4L1, WHAMM, BNC1, ENSG00000286505, AKAP13,
MIR7706, MIR548AP, RNU7-195P, KIF7, SEMA4B, TTLL13, ENSG00000261147, CRTC3, FURIN, VPS33B, VPS33B-DT, AC068831.6, ENSG00000284946, MIR3175, AC015722.1, SPATA41, LINS1, ASB7, RPS2, ENSG00000255198, ENSG00000255513, SNORA78, SRRM2, SRRM2-AS1, ENSG00000289222,
TNFRSF12A, CLDN6, ZNF200, NAA60, ZNF597, METTL22, BFAR, RPS15A, SH2B1, TUFM, NFATC2IP, ZNF747, ZNF747-DT, ENSG00000261459, PHKB, ITFG1, LONP2, CHD9, AC007907.1, AC106738.1, GNAO1-DT, CMTM3, CDH16, MATCAP1, SLC7A6,
ZFP90, UTP4, CHTF8, DERPC, NQO1, NQO1-DT, AC012184.1, ENSG00000261348, TAT-AS1, TMEM231, AC025287.2, SLC38A8, LINC02188, C16orf95, C16orf95-DT, BANP, MVD, SNAI3-AS1, SLC22A31, ENSG00000197912, WDR81, MIR22HG, AC090617.1, DLG4, ELP5,
CTDNEP1, TMEM102, EIF4A1, ENSG00000264772, MPDU1, MPDU1-AS1, EFNB3, KDM6B, CYB5D1, RNF227, PER1, RANGRF, MYOCD, CDRT4, RPS2P57, ALKBH5, AC087164.1, LINC03146, TMEM97, RPL23A, SNORD42B, TLCD1, RPL21P123, CRLF3, LHX1,
RPL23, SNORA21, AC006441.3, PLXDC1, FBXL20, AC005288.1, PSMD3, MSL1, KRT19, JUP, STAT3, VPS25, PTGES3L-AARSD1, RUNDC1, PTGES3L, NBR2, LINC00910, ENSG00000288909, GPATCH8, FZD2, CCDC43, ENSG00000279879, NMT1, DCAKD, HEXIM1,
AC142472.1, HEXIM2, ENSG00000224505, MYL4, CALCOCO2, UBE2Z, ENSG00000248278, SPOP, ENSG00000250282, MRPL27, EME1, NOG, SRSF1, ENSG00000266086, ENSG00000279069, LOC124904154, AC091059.1, CLTC, AC091271.1, PSMC5, FTSJ3, POLG2, AMZ2, AC005332.1, ABCA5,
NUP85, MRPS7, GGA3, AC011933.2, GRB2, ENSG00000265342, MXRA7, AC005837.4, EIF4A3, ENSG00000279259, LINC03048, PCYT2, NARF, NARF-AS2, ENSG00000279744, TGIF1, EPB41L3, AP006219.3, GNAL, AP005137.2, ENSG00000280302, ENSG00000289550, SNRPD1, LINC02958, ENSG00000265888,
RNF125, ENSG00000263917, ATP5F1A, HDHD2, MBD1, NARS1, NEDD4L, ALPK2-AS1, ENSG00000279981, BSG, CNN2, ABCA7, EEF2, HDGFL2, AC011498.1, MIR7-3HG, ZNF266, ENSG00000287275, ZNF562, ENSG00000289985, ZNF823, ZNF442, ZNF443, ENSG00000268870, TNPO2,
GET3, PRKACA, GIPC1, BRD4, EPS15L1, SLC35E1, LOC105372295, SIN3B, MRPL34, SLC25A42, ZNF486, ENSG00000267383, ENSG00000268620, ENSG00000269504, LINC00662, LINC02987, AC007795.1, POP4, AC010504.1, ZNF181, AC020910.5, LGI4, COX6B1, WDR62, ZNF527,
ZNF793, ZNF793-AS1, ZFP30, ZNF781, MAP4K1, EIF3K, ACTN4, AC104534.1, HNRNPL, GMFG, SAMD4B, AC011445.2, SERTAD3, SERTAD3-AS1, AXL, B9D2, TMEM91, DMAC2, AC243967.3, DEDD2, ZNF526, PAFAH1B3, PRR19, ENSG00000213904, ZNF225-AS1,
ZNF225, ENSG00000279407, ENSG00000267395, IGFL4, CALM3, PPP5D1P, DACT3, DACT3-AS1, SLC1A5, AC008622.2, AP2S1, SELENOW, CARD8, CARD8-AS1, NUCB1, FTL, HRC, BCL2L12, IRF3, PRMT1, AKT1S1, TBC1D17, AC008655.2, ZNF614, MYADM,
ENSG00000228323, PRPF31, TFPT, LENG9, TMEM86B, RPL28, UBE2S, ZNF256, ZSCAN22, LOC105372480, ENSG00000223751, LINC01115, ID2, ID2-AS1, ADAM17, ENSG00000271855, RRM2, GREB1, MIR4429, NBAS, LINC01376, MIR4757, LDAH, CENPO, PTRHD1,
EFR3B, DNMT3A, HADHA, HADHB, OST4, DNAJC5G, NRBP1, RNA5SP89, LBH, LCLAT1, TTC27, NDUFAF7, CEBPZ, CDC42EP3, AC013480.1, PKDCC, EML4-AS1, COX7A2L, LRPPRC, ENSG00000288707, MTIF2, FANCL, AC007250.1, XPO1, FAM161A,
ENSG00000289247, LGALSL, ENSG00000223935, MIR4434, MEIS1, MEIS1-AS2, PPP3R1, PPP3R1-AS1, PCBP1, PCBP1-AS1, AC016700.3, TIA1, TGFA-IT1, PRADC1, CCT7, DCTN1, LINC01291, MRPL19, LRRTM4, SUCLG1, ENSG00000289076, RETSAT, ELMOD3, RNF181, ENSG00000288858,
ST3GAL5, KDM3A, CHMP3, RNU2-63P, LOC105374852, SMYD1, EIF2AK3, EIF2AK3-DT, ZNF514, ZNF2, ENSG00000289685, MITD1, MRPL30, RNF149, MIR5696, FHL2, LINC02946, LIMS1, RANBP2, ACOXL, ACOXL-AS1, POLR1B, SLC35F5, CLASP1, NIFK-AS1,
UGGT1, ENSG00000289982, NCKAP5-AS1, CCNT2, ENSG00000224043, MCM6, DARS1, DARS1-AS1, EPC2, RIF1, MARCHF7, AC009961.1, LRP2, PPIG, UBR3, LOC105373742, RAPGEF4, RBM45, ITPRID2, ENSG00000260742, CALCRL, AC133106.1, PMS1, ORMDL1, SLC39A10,
HECW2-AS1, NIF3L1, PPIL3, TMEM237, AC007279.2, CYP20A1, ENSG00000289294, BARD1, RNA5SP120, PNKD, RPL19P5, STK11IP, MIR5702, AC009410.1, GCSIR, PTMA, ENSG00000289018, GIGYF2, ZCCHC3, SRXN1, FAM110A, PSMF1, AL110114.1, NOP56, MIR1292,
SNAP25, RIN2, AL121761.1, KIZ, LINC01431, AL035252.5, CBFA2T2, DYNLRB1, DLGAP4, NDRG3, VSTM2L, SNHG17, SNORA71D, ACTR5, L3MBTL1, AL035447.1, JPH2, ELMO2, TP53RK, ENSG00000271784, PREX1, B4GALT5, ADNP, ADNP-AS1, TSHZ2,
ENSG00000236352, ENSG00000124097, ENSG00000291067, USP16, AF129075.2, MAP3K7CL, CFAP298, CFAP298-TCP10L, IFNAR1, ENSG00000289238, DONSON, TTC3, PIGP, AP001407.1, SH3BGR, BX322557.2, SPATC1L, ENSG00000228404, MCM3AP, YBEY, BCL2L13, MICAL3, SERPIND1, SDF2L1, AP000553.3,
CHCHD10, SLC2A11, AP000350.5, HSCB, CHEK2, CCDC117, RHBDD3, EWSR1, SF3A1, CCDC157, AL022313.2, EIF3D, PLA2G6, GTPBP1, CBX6, APOBEC3D, RPL3, SNORD43, MRTFA, RRP7A, LINC01656, SETMAR, TADA3, ARPC4, ARPC4-TTLL3,
IL17RC, AC022007.1, AC022001.2, VGLL4, TMEM40, ENSG00000228242, CCDC174, TBC1D5, UBE2E2, TOP2B, RBMS3, RBMS3-AS3, TGFBR2, CMTM6, DYNC1LI1, UBP1, CLASP2, MIR128-2, MLH1, EPM2AIP1, GOLGA4, GOLGA4-AS1, OXSR1, SLC22A13, GORASP1,
TTC21A, XIRP1, SLC25A38, AC104850.2, EIF1B, ENTPD3-AS1, SS18L2, CCDC13, ENSG00000233509, SACM1L, ENSG00000230530, FYCO1, ENSG00000288717, ZNF589, CCDC51, TMA7, WDR6, QRICH1, ENSG00000290315, IP6K1, WNT5A, SLMAP, RPP14, HTD2, ADAMTS9,
ENSG00000163602, ROBO1, CHMP2B, TOMM70, LNP1, SENP7, PCNP, NFKBIZ, RDUR, BBX, NECTIN3, ENSG00000242242, ABHD10, LOC105374042, RPS26P21, TIMMDC1, ENSG00000272662, NDUFB4, FBXO40, GOLGB1, ENSG00000288868, KALRN, AL449214.1, HMCES, AC137695.3,
MRPL3, LOC105374114, ACP3, AMOTL2, FAIM, ATP1B3, TRPC1, DIPK2A, PLOD2, HLTF, HLTF-AS1, WWTR1, WWTR1-AS1, PFN2, SERP1, EIF2A, MBNL1, ENSG00000290079, LOC105374171, TRIM59, TRIM59-IFT80, ARL14, ZBBX, ENSG00000206120, RPL22L1,
ABCC5, DVL3, ALG3, EEF1AKMT4, EEF1AKMT4-ECE2, EPHB3, AC107294.1, AC107294.3, VPS8, HRGP2, ST6GAL1, TPRG1, ENSG00000234076, ENSG00000224403, PAK2, DRC9, RPL35A, STX18, STX18-AS1, MRFAP1L2, LINC02482, PPARGC1A, DHX15, TBC1D19, ENSG00000288940,
NIPAL1, CNGA1, SNORA26, DANCR, LOC107986281, MIR4449, PDGFRA, POLR2B, NOA1, PARM1-AS1, CCNI, ENSG00000289496, AC112253.1, BMP2K, BMP2K-DT, HNRNPD, ENSG00000272677, WDFY3, WDFY3-AS2, KLHL8, ATOH1, RAP1GDS1, ENSG00000214559, ENSG00000289532, METAP1,
SLC39A8, UBE2D3, ENSG00000246560, LEF1, AC106892.1, SEC24D, BLTP1, ANKRD50, FAT4, MFSD8, ABHD18, PABPC4L, NDUFC1, NAA15, ENSG00000145391, AC112236.2, NPY5R, MARCHF1, CBR4, ENSG00000251445, LRP2BP, ANKRD37, LINC02982, NDUFS6, LINC02123,
ENSG00000250106, MARCHF11-AS1, NIPBL, NIPBL-DT, CPLANE1, CPLANE1-AS1, ZBTB35, PAIP1, NNT, ENSG00000248092, NDUFS4, ENSG00000248727, RAB3C, SMIM15, ENSG00000251279, SREK1, CENPH, ENSG00000280187, BDP1, AC008972.1, AC026726.1, LOC124901020, XRCC4, TMEM167A, TMEM161B,
TMEM161B-DT, MEF2C-AS1, ARRDC3, SLF1, KIAA0825, AC025766.1, RHOBTB3, AC008592.2, CAST, AC020900.1, GIN1, PPIP5K2, NUDT12, FER, AC008871.1, TMEM232, WDR36, AC008572.1, ENSG00000224032, RNU6-482P, ENSG00000250045, SRP19, MCC, TMED7, TMED7-TICAM2,
ATG12, AP3S1, SEMA6A, SEMA6A-AS2, ENSG00000250891, TNFAIP8, CTXN3, HSPA4, AC113410.4, JADE2, CTNNA1, CTNNA1-AS1, SIL1, RBM27, RBM27-POU4F3, LOC100288484, DCTN4, G3BP1, ATOX1, LOC100652758, RNF145, AC134043.2, TTC1, RARS1, PANK3,
SH3PXD2B, ENSG00000289493, CPEB4, ZNF346, NSD1, LMAN2, GRK6, LOC102725231, TRIM41, MIR4638, SNORD95, SNORD96A, RACK1, AC008443.3, LOC100507336, PPP1R3G, LOC105374901, AL139095.5, SLC35B3, ENSG00000285219, NEDD9, PHACTR1, RBM24, ENSG00000288851, ARMH2,
AL133268.4, H1-4, H4C5, H2BC8, H2AC8, HMGN4, LINC00240, ENSG00000287966, AL021918.3, H3C12, ZNF165, AL121944.1, ENSG00000286819, Z98745.2, SCAND3, SCAND3-AS1, LINC00533, ENSG00000204709, HCG15, MOG, GNL1, PPP1R10, IER3, HSPA1B, ENSG00000289829,
VPS52, RPS18, RGL2, ENSG00000289100, TAPBP, BLTP3A, FKBP5, SRSF3, C6orf89, PIM1, SAYSD1, FOXP4-AS1, SRF, CRIP3, ENSG00000271857, ENSG00000146147, ZNF451, RAB23, SDHAF4, EEF1A1, MYO6, ENSG00000111850, SLC35A1, AKIRIN2, CASP8AP2,
PRDM1, RTN4IP1, QRSL1, LINC02532, MTRES1, SOBP, CD164, AL359711.2, FIG4, AK9, AMD1, RWDD1, ENSG00000289304, KPNA5, TRDN, HEY2, HEY2-AS1, TRMT11, LAMA2, L3MBTL3, STX7, SYNE1-AS1, TFB1M, MAP3K4, MAP3K4-AS1,
PACRG-AS3, AL133538.1, ENSG00000288970, PSMB1, TBP, ZNF12, AC006042.4, AC004160.1, ETV1, HDAC9, ABCB5, SP8, CDCA7L, IGF2BP3, TRA2A, TAX1BP1, TAX1BP1-AS1, PLEKHA8, BBS9, ENSG00000228015, FLJ20712, STARD3NL, CDK13, ENSG00000259826, GLI3,
COA1, MYL7, FASTKD4, NIPSNAP2, CCT6A, PSPH, LOC100996437, CLDN4, STYXL1, MDH2, TMEM60, AC006043.1, GNAI1, SEMA3A, ADAM22, CLDN12, ENSG00000273299, GATAD1, TMBIM7P, CDK6, CDK6-AS1, TAF6, CNPY4, ZCWPW1, MEPCE,
TSC22D4, UFSP1, FAM185A, AC105052.5, PMPCB, ORC5, RINT1, CTB-30L5.1, CBLL1, CBLL1-AS1, LAMB1, LSMEM1, SAMTOR, PPP1R3A, CAPZA2, LMOD2, METTL2B, TNPO3, TPI1P2, UBE2H, TMEM209, SSMEM1, CPA1, PODXL, SLC35B4,
CHRM2, TRIM24, NDUFB2, NDUFB2-AS1, BRAF, TRBV13, LOC155060, PRKAG2, ENSG00000290095, RBM33, RBM33-DT, AC009403.2, GATA4, AC107918.6, ASAH1, ENSG00000245281, RNA5SP257, BIN3, ENTPD4, KCTD9, CDCA2, ENSG00000288735, LOC105379350, DCTN6, DCTN6-DT,
UBXN8, ENSG00000247134, SNORD13, THAP1, ENSG00000286837, RB1CC1, ENSG00000288818, LOC105375840, ENSG00000251396, SGK3, ENSG00000245910, CSPP1, COPS5, RDH10, RPL7, ELOC, PKIA, MRPS28, CHMP4C, SNX16, CA2, ENSG00000253549, RIPK2, PARAIL, MIR378D2HG,
MIR378D2, NDUFAF6, CCNE2, PLEKHF2, LAPTM4B, POLR2K, AP003472.2, ATP6V1C1, AP003550.1, OXR1, MTBP, MRPL13, HAS2-AS1, AC068228.3, FER1L6-AS1, ENSG00000253438, TG, LINC02055, ENSG00000253288, GSDMD, PLEC, ZNF250, FREM1, PLIN2, ELAVL2,
AL161628.1, IFT74, IFT74-AS1, LINGO2, AL162388.2, DNAJA1, B4GALT1, DCTN3, NPR2, RECK, CEMIP2, VPS13A, GAS1, GAS1RR, ENSG00000289123, CENPP, NOL8, MIRLET7A1HG, SLC71A2, PCAT7, PTCH1, TSTD2, NCBP1, AL359710.1, SMC2,
ELP1, ABITRAM, ECPAS, PTGR1, HSDL2, FKBP15, SLC31A1, AKNA, ATP6V1G1, PDCL, RC3H2, ZBTB26, NR6A1, ZBTB43, ZNF79, ENG, PTPA, AL161785.2, EXOSC2, RNF208, SMPX, DDX3X, ENSG00000228847, FUNDC1, ENSG00000270499,
CHST7, ZNF630, AC244636.3, WDR45, ENSG00000288053, HSD17B10, Z83843.1, FTX, ENSG00000233063, MIR361, ENSG00000270446, BEX4, CLDN2, NCBP2L, PSMD10, ATG4A, COL4A5, COL4A6, NXT2, STK26, RTL8B, SMIM10L2A, LINC00632
